melanocyte apoptotic process
Rattus norvegicus, Gene Ontology annotations

Any apoptotic process in a melanocyte, the main structural component of the epidermis.

Identifier: GO:1902362
Parent terms: is a apoptotic process
Aspect: biological process
Evidence codes: IEA electronic annotation; ISO sequence orthology

Genes annotated directly (1):
- Fap (fibroblast activation protein, alpha): involved in, IEA; ISO
